Pathway: JAK STAT signaling pathway
Species: Homo sapiens
Database: PANTHER Pathway, Enrichment Map gene sets
Identifier: P00038

Genes (9):
- STAT4 (signal transducer and activator of transcription 4)
- STAT1 (signal transducer and activator of transcription 1)
- JAK2 (Janus kinase 2)
- STAT5A (signal transducer and activator of transcription 5A)
- JAK3 (Janus kinase 3)
- STAT5B (signal transducer and activator of transcription 5B)
- STAT3 (signal transducer and activator of transcription 3)
- JAK1 (Janus kinase 1)
- STAT6 (signal transducer and activator of transcription 6)
